Phenotype: Mononeuropathy
Species: Homo sapiens
Database: Human Phenotype Ontology gene annotations
Description: A focal lesion of a single peripheral nerve. Damage to a sensory nerve is accompanied by sensory impairment of all modalities in the affected anatomic distribution.
Identifier: HP:0009831
Synonyms: Single damaged nerve
Parent terms: is a Peripheral neuropathy

Genes with this phenotype in their diseases (2):
- NF2 (NF2, moesin-ezrin-radixin like (MERLIN) tumor suppressor): Full NF2-related schwannomatosis (ORPHA:637, occasional)
- SH3TC2 (SH3 domain and tetratricopeptide repeats 2): susceptibility to mononeuropathy of the median nerve, mild (OMIM:613353)
